Organism: Homo sapiens
Source: Enrichr library lncHUB lncRNA Co-Expression
Set type: genes whose expression correlates most with the named gene across public RNA-seq samples
Resource: https://amp.pharm.mssm.edu/lnchub/

Genes (100):
- ADAM20 (ADAM metallopeptidase domain 20)
- AGO3 (argonaute RISC catalytic component 3)
- ALMS1 (ALMS1 centrosome and basal body associated protein)
- ANKRD36 (ankyrin repeat domain 36)
- ANKRD36B (ankyrin repeat domain 36B)
- ANKRD61 (ankyrin repeat domain 61)
- ARID2 (AT-rich interaction domain 2)
- ASH1L (ASH1 like histone lysine methyltransferase)
- ATAD2B (ATPase family AAA domain containing 2B)
- BIRC6 (baculoviral IAP repeat containing 6)
- CCDC144A (coiled-coil domain containing 144A)
- CCDC144NL (CCDC144A N-terminal like (pseudogene))
- CCDC7 (coiled-coil domain containing 7)
- CDR1 (cerebellar degeneration related 1)
- CPLANE1 (ciliogenesis and planar polarity effector complex subunit 1)
- DCHS2 (dachsous cadherin-related 2)
- DIP2C-AS1 (DIP2C antisense RNA 1)
- ELK4 (ETS transcription factor ELK4)
- ELOA2 (elongin A2)
- ELOA3BP (elongin A3 family member B, pseudogene)
- ELOA3DP (elongin A3 family member D, pseudogene)
- ELOA3P (elongin A3, pseudogene)
- ETDC (embryonic testis differentiation homolog C)
- FAT3 (FAT atypical cadherin 3)
- FAT4 (FAT atypical cadherin 4)
- GJA9 (gap junction protein alpha 9)
- GPR21 (G protein-coupled receptor 21)
- GPR52 (G protein-coupled receptor 52)
- H2BC14 (H2B clustered histone 14)
- HELZ (helicase with zinc finger)
- KCNRG (potassium channel regulator)
- KIAA1328 (KIAA1328)
- KMT2C (lysine methyltransferase 2C)
- KMT2E (lysine methyltransferase 2E (inactive))
- MBD5 (methyl-CpG binding domain protein 5)
- MGA (MAX dimerization protein MGA)
- MTX3 (metaxin 3)
- NEBL (nebulette)
- NOTCH2NLA (notch 2 N-terminal like A)
- OCLM
- ODAD2 (outer dynein arm docking complex subunit 2)
- OR10D3 (olfactory receptor family 10 subfamily D member 3)
- OR11H1 (olfactory receptor family 11 subfamily H member 1)
- OR11H12 (olfactory receptor family 11 subfamily H member 12)
- OR14A2 (olfactory receptor family 14 subfamily A member 2)
- OR1L4 (olfactory receptor family 1 subfamily L member 4)
- OR1L6 (olfactory receptor family 1 subfamily L member 6)
- OR2A2 (olfactory receptor family 2 subfamily A member 2)
- OR2D2 (olfactory receptor family 2 subfamily D member 2)
- OR51F2 (olfactory receptor family 51 subfamily F member 2)
- OR52B6 (olfactory receptor family 52 subfamily B member 6)
- OR5P2 (olfactory receptor family 5 subfamily P member 2)
- OR8B4 (olfactory receptor family 8 subfamily B member 4)
- OR8B8 (olfactory receptor family 8 subfamily B member 8)
- PBOV1 (prostate and breast cancer overexpressed 1)
- PHC3 (polyhomeotic homolog 3)
- POU5F2 (POU domain class 5, transcription factor 2)
- PRSS48 (serine protease 48)
- RGPD5 (RANBP2 like and GRIP domain containing 5)
- RGPD6 (RANBP2 like and GRIP domain containing 6)
- RGPD8 (RANBP2 like and GRIP domain containing 8)
- SETBP1 (SET binding protein 1)
- SHPRH (SNF2 histone linker PHD RING helicase)
- SPATA31G1 (SPATA31 subfamily G member 1)
- SPDYE1 (speedy/RINGO cell cycle regulator family member E1)
- SPDYE16 (speedy/RINGO cell cycle regulator family member E16)
- SPDYE2 (speedy/RINGO cell cycle regulator family member E2)
- SPDYE21 (speedy/RINGO cell cycle regulator family member E21)
- SPDYE2B (speedy/RINGO cell cycle regulator family member E2B)
- SPDYE5 (speedy/RINGO cell cycle regulator family member E5)
- SPIN2A (spindlin family member 2A)
- TAS2R13 (taste 2 receptor member 13)
- TAS2R19 (taste 2 receptor member 19)
- TAS2R20 (taste 2 receptor member 20)
- TAS2R3 (taste 2 receptor member 3)
- TAS2R30 (taste 2 receptor member 30)
- TAS2R31 (taste 2 receptor member 31)
- TAS2R39 (taste 2 receptor member 39)
- TAS2R4 (taste 2 receptor member 4)
- TAS2R43 (taste 2 receptor member 43)
- TAS2R50 (taste 2 receptor member 50)
- TEX47 (testis expressed 47)
- TNRC6B (trinucleotide repeat containing adaptor 6B)
- TSHZ2 (teashirt zinc finger homeobox 2)
- UBN2 (ubinuclein 2)
- VPS13B (vacuolar protein sorting 13 homolog B)
- WDPCP (WD repeat containing planar cell polarity effector)
- ZBED6 (zinc finger BED-type containing 6)
- ZBTB20 (zinc finger and BTB domain containing 20)
- ZFHX4 (zinc finger homeobox 4)
- ZNF286A (zinc finger protein 286A)
- ZNF407 (zinc finger protein 407)
- ZNF460 (zinc finger protein 460)
- ZNF462 (zinc finger protein 462)
- ZNF483 (zinc finger protein 483)
- ZNF587B (zinc finger protein 587B)
- ZNF717 (zinc finger protein 717)
- ZNF782 (zinc finger protein 782)
- ZNF805 (zinc finger protein 805)
- ZNF891 (zinc finger protein 891)

Gene list: CACNA1C-IT3
